Relations of Homo sapiens TEKT4 in curated interaction databases, through Pathway Commons

TEKT4 interacts with ABRAXAS1 (IntAct/BioGRID) [PMID 26186194, 28514442, 33961781]; ACBD4 (IntAct/BioGRID) [PMID 32296183]; ADSL (IntAct/BioGRID) [PMID 26186194, 28514442]; AIRIM (IntAct/BioGRID) [PMID 32296183]; AKAP8L (IntAct/BioGRID) [PMID 32296183]; ALAS1 (IntAct/BioGRID) [PMID 25416956, 32296183]; AMMECR1 (IntAct/BioGRID) [PMID 32296183]; ANKRD55 (IntAct/BioGRID) [PMID 32296183]; ARID5A (IntAct/BioGRID) [PMID 32296183]; ATG5 (IntAct/BioGRID) [PMID 25416956, 31515488, 32296183]; BCL6 (IntAct/BioGRID) [PMID 32296183]; BLZF1 (IntAct/BioGRID) [PMID 32296183]; CEP55 (BioGRID) [PMID 26186194, 33961781]; CFAP410 (IntAct/BioGRID) [PMID 26186194, 28514442, 33961781]; CFAP68 (IntAct/BioGRID) [PMID 32296183]; CLOCK (IntAct/BioGRID) [PMID 26186194, 28514442, 33961781]; COG2 (IntAct/BioGRID) [PMID 26186194, 28514442, 33961781]; COG4 (IntAct/BioGRID) [PMID 26186194, 28514442, 33961781]; CRY1 (IntAct/BioGRID) [PMID 26186194, 28514442, 33961781]; CRY2 (IntAct/BioGRID) [PMID 26186194, 28514442, 33961781]; CTDSP1 (IntAct/BioGRID) [PMID 32296183]; DDIT4L (IntAct/BioGRID) [PMID 32296183]; EFHC2 (IntAct/BioGRID) [PMID 32296183]; EYA2 (IntAct/BioGRID) [PMID 32296183]; FAM220A (IntAct/BioGRID) [PMID 32296183].
TEKT4 interacts with GATA1 (IntAct/BioGRID) [PMID 32296183]; GPSM1 (IntAct/BioGRID) [PMID 32296183]; GRB10 (IntAct/BioGRID) [PMID 32296183]; GSE1 (IntAct/BioGRID) [PMID 25416956, 29892012]; HCK (IntAct/BioGRID) [PMID 32296183]; HDAC6 (BioGRID) [PMID 33654196]; HNRNPH1 (IntAct/BioGRID) [PMID 32296183]; HNRNPM (IntAct/BioGRID) [PMID 25416956]; HOXA1 (IntAct/BioGRID) [PMID 32296183]; HOXB5 (IntAct/BioGRID) [PMID 32296183]; HOXC8 (IntAct/BioGRID) [PMID 32296183]; IKZF3 (IntAct/BioGRID) [PMID 21516116, 25416956, 32296183]; INCA1 (IntAct/BioGRID) [PMID 32296183]; KPRP (IntAct/BioGRID) [PMID 32296183]; KRT15 (IntAct/BioGRID/HPRD) [PMID 16189514]; KRT18 (IntAct/BioGRID) [PMID 32296183]; KRT34 (IntAct/BioGRID) [PMID 32296183]; KRT35 (IntAct/BioGRID) [PMID 32296183]; KRT75 (IntAct/BioGRID) [PMID 32296183]; KRT86 (IntAct/BioGRID) [PMID 32296183]; KRTAP11-1 (IntAct/BioGRID) [PMID 32296183]; KRTAP13-1 (BioGRID) [PMID 32296183]; KRTAP13-3 (IntAct/BioGRID) [PMID 32296183]; KRTAP19-1 (IntAct/BioGRID) [PMID 32296183]; KRTAP19-2 (IntAct/BioGRID) [PMID 32296183].
TEKT4 interacts with KRTAP19-6 (IntAct/BioGRID) [PMID 32296183]; KRTAP26-1 (IntAct/BioGRID) [PMID 25416956]; KRTAP6-2 (IntAct/BioGRID) [PMID 32296183]; KRTAP6-3 (BioGRID) [PMID 32296183]; KRTAP7-1 (IntAct/BioGRID) [PMID 32296183]; LASP1 (IntAct/BioGRID) [PMID 32296183]; LMCD1 (IntAct/BioGRID) [PMID 32296183]; LNX1 (IntAct/BioGRID) [PMID 32296183]; MAGEA4 (IntAct/BioGRID/HPRD) [PMID 16189514, 25416956, 31515488, 32296183]; MEF2B (IntAct/BioGRID) [PMID 32296183]; MIIP (IntAct/BioGRID) [PMID 32296183]; MORN3 (IntAct/BioGRID) [PMID 32296183]; MYOZ3 (IntAct/BioGRID) [PMID 32296183]; NANOS3 (IntAct/BioGRID) [PMID 32296183]; NDE1 (IntAct/BioGRID) [PMID 26186194, 28514442, 33961781]; NEK1 (IntAct/BioGRID) [PMID 26186194, 28514442, 33961781]; NFKBID (IntAct/BioGRID) [PMID 32296183]; NPM1 (BioGRID) [PMID 25416956]; NR5A1 (IntAct/BioGRID) [PMID 32296183]; PCSK5 (IntAct/BioGRID) [PMID 32296183]; PHF11 (IntAct/BioGRID) [PMID 32296183]; PKP2 (IntAct/BioGRID) [PMID 32296183]; PLAGL2 (IntAct/BioGRID) [PMID 32296183]; PML (BioGRID) [PMID 25416956]; POLDIP3 (BioGRID) [PMID 32296183].
TEKT4 interacts with PPP1R13B (IntAct/BioGRID) [PMID 32296183]; PRDM14 (IntAct/BioGRID) [PMID 25416956, 32296183]; PRDM6 (IntAct/BioGRID) [PMID 32296183]; PROP1 (IntAct/BioGRID) [PMID 32296183]; PSMA1 (IntAct/BioGRID) [PMID 32296183]; PSMC5 (BIND) [PMID 15604093]; PTH1R (IntAct/BioGRID) [PMID 32296183]; RAMAC (IntAct/BioGRID) [PMID 32296183]; RARA (IntAct/BioGRID) [PMID 25416956, 31515488]; RBM48 (IntAct/BioGRID) [PMID 32296183]; RECK (IntAct/BioGRID) [PMID 25416956, 31515488, 32296183]; RFX6 (IntAct/BioGRID) [PMID 32296183]; RUSC1 (IntAct/BioGRID) [PMID 32296183]; SAXO4 (IntAct/BioGRID) [PMID 32296183]; SCN5A (IntAct/BioGRID) [PMID 32296183]; SLC25A6 (IntAct/BioGRID) [PMID 25416956]; SMAD3 (IntAct/BioGRID) [PMID 25416956]; SOCS4 (IntAct/BioGRID) [PMID 32296183]; SPATA8 (IntAct/BioGRID) [PMID 32296183]; SPATC1L (IntAct/BioGRID) [PMID 32296183]; SPG21 (IntAct/BioGRID) [PMID 32296183]; SPMIP6 (IntAct/BioGRID) [PMID 32296183]; SUV39H1 (IntAct/BioGRID) [PMID 32296183]; TADA2A (IntAct/BioGRID) [PMID 25416956]; TEKT1 (IntAct/BioGRID) [PMID 32296183].
TEKT4 interacts with TFAP4 (IntAct/BioGRID) [PMID 32296183]; TOX2 (IntAct/BioGRID) [PMID 32296183]; TRIB3 (IntAct/BioGRID) [PMID 32296183]; TRIP6 (IntAct/BioGRID) [PMID 25416956, 31515488]; TSPAN4 (IntAct/BioGRID) [PMID 32296183]; TUBA1C (BioGRID) [PMID 33654196]; UBASH3A (IntAct/BioGRID) [PMID 32296183]; USP2 (IntAct/BioGRID) [PMID 32296183]; VGLL1 (IntAct/BioGRID) [PMID 32296183]; VPS33A (BioGRID) [PMID 26186194]; ZFP90 (IntAct/BioGRID) [PMID 32296183]; ZIM2 (IntAct/BioGRID) [PMID 32296183]; ZMYND12 (IntAct/BioGRID) [PMID 32296183]; ZNF20 (IntAct/BioGRID) [PMID 32296183]; ZNF417 (IntAct/BioGRID) [PMID 32296183]; ZNF426 (IntAct/BioGRID) [PMID 32296183]; ZNF474 (IntAct/BioGRID) [PMID 32296183]; ZNF552 (IntAct/BioGRID) [PMID 32296183]; ZNF581 (IntAct/BioGRID) [PMID 32296183]; ZNF655 (IntAct/BioGRID) [PMID 32296183]; ZNF688 (IntAct/BioGRID) [PMID 32296183]; ZNF785 (BioGRID) [PMID 32296183].